# Proteus syndrome

Organism: Rattus norvegicus
Source: Alliance of Genome Resources disease annotations
Evidence codes: IEA electronic annotation

A syndrome characterized by highly variable, progressive features including asymmetric and disproportionate overgrowth of body parts, connective tissue nevi, epidermal nevi, dysregulated adipose tissue, vascular malformations, dysmorphic facies with seizures or intellectual disability, and tumors that has material basis in mosaicism for a somatic activating mutation in the AKT1 gene on chromosome 14q32.3. There is significant risk of deep vein thrombosis.

Associated genes (1):
- Akt1 (AKT serine/threonine kinase 1): implicated via orthology, IEA based on AKT1 (Hsa), Akt1 (Mmu)

Identifier: DOID:13482
Synonyms: Elephant Man Disease; partial gigantism of hands and feet, nevi, hemihypertrophy, and macrocephaly; Proteus like syndrome
Parent terms: is a bone development disease; is a syndrome; is a Congenital Limb Deformities; is a Multiple Abnormalities
